Disease: retinitis pigmentosa 76
Species: Homo sapiens
Database: GenCC gene-disease validity submissions
Identifier: MONDO:0014929

Genes (1):
- POMGNT1 (protein O-linked mannose N-acetylglucosaminyltransferase 1 (beta 1,2-)): limited (autosomal recessive, Ambry Genetics); strong (autosomal recessive, Labcorp Genetics (formerly Invitae)) PMID:12588800 PMID:21447391
